# epithelioid sarcoma

Organism: Saccharomyces cerevisiae S288C
Source: Alliance of Genome Resources disease annotations
Evidence codes: IEA electronic annotation

A connective tissue cancer that is characterized by the presence of epithelioid cells forming nodular patterns and has material basis in mesenchymal tissue.

Associated genes (2):
- SNF5 (Snf5p): marker via orthology, IEA based on SMARCB1 (Hsa)
- SFH1 (Sfh1p): marker via orthology, IEA based on SMARCB1 (Hsa)

Identifier: DOID:6193
Synonyms: epithelioid cell sarcoma; epithelioid sarcomas
Parent terms: is a sarcoma; is a connective tissue cancer; is a mesenchymal cell neoplasm
